Organism: Macaca mulatta
Source: Gene Ontology annotations
Aspect: biological process
Evidence codes: ISS sequence or structural similarity

Genes annotated directly (1):
- PPARG (peroxisome proliferator activated receptor gamma): involved in, ISS

GO term: beige fat cell differentiation
The process in which a white fat cell acquires specialized features of a beige adipocyte. Beige adipocytes reside within white adipose tissue and can be induced to produce heat in response to cold exposure or certain stimuli, resembling brown adipocytes.
Identifier: GO:0160274
Synonyms: brite fat cell differentiation; brown-in white fat cell differentiation
Parent terms: is a fat cell differentiation
